Organism: Mus musculus
Source: CellMarker 2.0
Tissue: Undefined
Condition: normal

Marker genes (21):
- Flt1 (FMS-like tyrosine kinase 1): experiment (PMID 35358427)
- Sele (selectin, endothelial cell): reported as CD62E; company (PMID )
- Prox1 (prospero homeobox 1): experiment (PMID 35358427)
- Flt4 (FMS-like tyrosine kinase 4): company (PMID )
- Nkx2-3 (NK2 homeobox 3): experiment (PMID 32059779)
- F3 (coagulation factor III, tissue factor): reported as TF; experiment (PMID 33028097)
- Eng (endoglin): reported as CD105; company (PMID ); experiment (PMID 32059779)
- Sox17 (SRY (sex determining region Y)-box 17): experiment (PMID 35358427)
- CD309: company (PMID )
- Pecam1 (platelet/endothelial cell adhesion molecule 1): experiment (PMID 32059779)
- Lyve1 (lymphatic vessel endothelial hyaluronan receptor 1): experiment (PMID 35358427)
- Fabp4 (fatty acid binding protein 4, adipocyte): experiment (PMID 32059779)
- Aqp7 (aquaporin 7): experiment (PMID 32059779)
- Vcam1 (vascular cell adhesion molecule 1): reported as CD106; company (PMID )
- Mcam (melanoma cell adhesion molecule): reported as CD146; company (PMID )
- Cdh5 (cadherin 5): reported as VE-Cad; experiment (PMID 31996681, 32059779)
- Cd34 (CD34 antigen): company (PMID )
- Itgb3 (integrin beta 3): reported as CD61; company (PMID )
- Icam1 (intercellular adhesion molecule 1): reported as CD54; company (PMID )
- Podoplanin: company (PMID )
- Tek (TEK receptor tyrosine kinase): company (PMID )

Cell type: Endothelial cell, Undefined
Cell Ontology: CL:0000115
Papers: Single-cell transcriptomics identifies CD44 as a marker and regulator of endothelial to haematopoietic transition. Nature communications 2020 (PMID 31996681) | Single-Cell Transcriptome Atlas of Murine Endothelial Cells. Cell 2020 (PMID 32059779) | Oxidative Stress Product, 4-Hydroxy-2-Nonenal, Induces the Release of Tissue Factor-Positive Microvesicles From Perivascular Cells Into Circulation. Arteriosclerosis, thrombosis, and vascular biology 2020 (PMID 33028097) | Integrated OMICs unveil the bone-marrow microenvironment in human leukemia. Cell reports 2021 (PMID 33979628) | Fate mapping and scRNA sequencing reveal origin and diversity of lymph node stromal precursors. Immunity 2022 (PMID 35358427)
